Organism: Homo sapiens
Source: ChEA3 tissue library, circulatory
Content: genes co-expressed with the factor in samples of this tissue

Co-expressed genes (300):
HOXC4, HOXC6, SEMA7A, CORO2B, TRIM10, FCRLB, THY1, TMEM200A, HOXC8, AL590763.16, KRTAP2-3, CLEC11A, TIMP1, SMIM21, SOAT2, ACTL8, IGFBP6, CAMK1G, SH3KBP1, SUPT20HL1, KDELR3, RIN1, GIP, VTA1P1, HGD,
RP11-404P21.8, FGF5, TAGLN3, SPRED2, BAIAP2L2, NMNAT2, SLC20A1, HAS2, MAGEE1, HS3ST3A1, FCRLA, SLC1A1, C11orf24, KCNK2, EMP3, TRGV7, LOX, AC098614.2, TPBG, TUSC3, RTL9, ASB1, KRTAP1-5, AC010091.1, C10orf90,
SMIM3, KRT79, M1AP, KLF17P2, CCDC89, FERMT1, FOXD1, RPSAP52, CNIH3, RGMB, C12orf75, PCDHGC3, GFPT2, RFX8, CREB3L1, LIF, GSC, SH2D4A, NT5C1B, DCBLD2, GALNT12, STEAP3, PPM1AP1, MEAK7, ARHGAP1,
PTGES, CTD-2008P7.6, AC004231.7, ARSK, PLIN3, CBR1, MCFD2, SORCS2, DBH, DRP2, DNER, ANXA5, TRGV8, ZNF444P1, SNAI2, BDKRB1, RPSAP70, CTSLP1, COPS7A, CD44, TRPV2, RP11-118B18.3, PEX19, BCL2L2, ADRA2C,
RAB3A, MAP1A, SERPINI1, PGRMC1, IGKV1OR2-108, SLC4A4, AFP, CLMP, NLRP10, TMEM158, CCND1, SPATA9, ERGIC1, PAPSS2, FMN2, SIGMAR1, ECM1, NCDN, PCDHGA12, EN1, CH17-472G23.1, MEDAG, TCTA, COL22A1, ANXA11,
COL6A1, OR5S1P, FGF2, RGS4, CERCAM, MXRA8, RAB3B, GRIN2D, PIK3R2, KRT27, DOK1, MICOS10-NBL1, BACE1, RARG, POFUT1, TRGV5, KRABD1, B4GALT4, AC226119.4, LIPA, SERTM2, TGFBI, S100A11, RP11-359E7.3, AC073621.2,
MYADM, PARP3, ANTXR2, TSGA10IP, PSG3, SSC5D, CHPF, LOXL3, PMM1, SEPTIN9, PIANP, SLC25A43, DRAP1, SFRP1, HFE, SCFD2, APOA5, ZNF239, AC007389.1, RP11-564P9.1, LARP6, CALU, OR7E22P, MOXD1, NXF3,
SH3RF1, FAM180A, SRPRA, SUSD4, SLAMF9, PKM, MXRA7, VASN, PSMA6P3, RP11-163O19.8, SLC7A1, FAH, KRT33B, CAPN5, WT1, ATP6V1G2, COL1A2, PCDHGC5, DOK5, TAF13, MAP2K3, CPA2, SYN1, COPZ2, SGPP1,
PFN2, RP11-93K22.1, RP11-73M18.2, HSPB6, KRT34, NDFIP2, COTL1, CARS2, ATXN10, DUX4L51, BTG4, ANXA10, COL6A2, SYDE1, IRS1, MBOAT2, TM4SF4, PAQR9, PRAF2, MEIS3, RP11-673E1.3, TBX3, TRBV8-2, RP5-862K6.4, CTD-2616J11.11,
KIFAP3, TNFRSF12A, AL034550.1, EARS2, TRIM61, CKAP4, FJX1, MLX, RPL29P19, ADAMTS2, PRRX1, PCOLCE, DYNLL2, C1orf53, ZG16B, RP11-29H23.5, ARF4, ADAM21, CHRNA9, EPG5, VAX2, GLI2, SPRYD3, GMPPA, CYGB,
POPDC3, SLC66A1LP, LGALS3BP, KCNE5, BRSK1, BET1L, PLAT, NBL1, TGM3, CDCP1, UBE2Z, RP11-8H2.1, BAG2, RTL8C, MARCHF10, PRG4, GYS1, GPR150, NSF, GLYATL1, PPDPF, PRKCA, UROS, ZP1, FAM167A,
AC027612.6, TRNP1, MMP14, TMEM171, PIP4P2, RAP2CP1, CGB7, APOBEC3C, TMT1B, GPC1, SOWAHC, SLC35B2, TTPAL, PPP3CB, RP11-611L7.2, ALDH3B1, KRT23, OTOS, TFPI2, ALOXE3, CD248, WNK4, ATIC, CAP1, ADGRL2

Transcription factor: HOXC5 (homeobox C5)
